Gene list: MDST8
Species: Homo sapiens
Database: Harmonizome dataset CCLE Cell Line Gene Expression Profiles
Description: cell line derived from large_intestine (Cancer Cell Line Encyclopedia)
Set type: cell line
Association: gene-cell line associations by differential expression of gene across cell lines
Measurement: gene expression by microarray

High expression (268):
SULT1B1, LOC100506272, NRIP3, AK5, LOC643085, ARL2, ZP4, TAF10, PLEKHB2, USB1, DTD1, FIBP, MRPL23, DENND2A, POLR3A, SLITRK1, LRRC72, AP5S1, SMIM29, ABTB3, CALHM4, SMTN, RETREG2, EIF5A2, SAP130,
HS3ST3A1, SFRP1, VEGFB, SUGCT, STEAP1B, CNTNAP1, NCS1, VAT1L, KRTAP4-7, TRIM55, ADGRE1, E2F7, NEIL2, KRT33B, C8orf34, AJAP1, FBXO22, LAMTOR1, ZBTB3, SFXN3, ARPC1A, BRI3, CHCHD5, ZNF846, LOC644135,
OR2L13, SH3BP4, ARHGAP22, TMEM158, SSR3, CIT, PANX1, MPP4, COL10A1, RCVRN, PTPN23, TMEM120A, PLPP4, LOC100505592, TBC1D19, NAV3, NETO1, ZNF792, SELENOH, ANKRD7, KCNG1, GLI3, TTC9C, SH3PXD2B, AEN,
KRTAP4-9, COPS6, SEC14L2, LOC100130331, MRPL52, CCL7, LRFN3, PHPT1, HTN1, FLCN, CACNA2D3, ASTN1, ANAPC13, FDX2, COMMD4, SIK2, MMP12, CTBP1-DT, CNIH3, GOLGA7B, CDK17, DUSP10, B3GALT5, FHOD3, LINC01561,
MAPKAP1, FMNL3, LOC100286925, SCN1B, LSS, MAP3K11, SHPK, COPRS, MRPL15, RAD51B, APOBEC3C, CNPY4, SUMF2, PLAUR, MSANTD3, TMEM60, CCAR2, ALKAL2, LRRC8E, TTL, HMGA2, LOC643923, COMMD7, RASIP1, DTYMK,
HAS2, BOD1L2, UBE2C, KDM4D, NTM, TNFSF4, LOC100130938, PAPPA, ACOX3, MYCT1, UROS, POP7, WBP1L, RIC8A, FOXF1, SLC38A6, RNF4, PLCZ1, KIR2DL3, PCDHA3, PDAP1, ILK, BMP2, TLN2, UAP1L1,
PDE6D, CEP41, SPRYD7, LOC100505841, CHMP7, RNF149, SLC16A6, CCL2, PI4K2A, TRAPPC1, R3HCC1, LOC284950, WFDC10B, COL6A2, PARD6G, TOLLIP, ELMOD1, MAPK7, KIAA1549L, TRIM32, NRP2, ZHX3, CUTA, C11orf68, OTUB2,
PDPN, C6orf58, SLC35E4, CRCP, MARCHF4, CCDC140, BDKRB1, PSMD2, NICOL1, LOC100507600, SERPINB2, PPP1R15A, ST8SIA2, XYLT2, ZBED2, DNER, TIMM10B, IGSF5, FLNC, LYPD6, SH2D5, GLI2, STX8, CXCL3, CARS2,
KCNU1, C1QTNF1, APBA1, LOC100126784, CCL11, UBOX5, YWHAH, PPP2R5B, KRTAP1-5, PELI3, SERPINB8, PACRGL, LOC340017, TSHZ1, FDXACB1, SAT2, ACBD6, TRIM68, RBM43, BRINP2, RAB22A, BUD31, DYRK3, HAO1, MRPS16,
HTT, SPATA4, ROBO2, MATN3, FAHD2A, ZNF536, MLPH, B3GLCT, DUSP3, LOC100505784, DIRC3, C8orf48, TIPE1, PARVB, DRAXIN, HEMK2, CCK, CSMD3, DOCK4, ZMAT5, ADISSP, ZNF804A, SLIT2-IT1, COPS8, CTSS,
DUSP18, SLC25A51, TRAPPC14, ATP6V1F, GABARAP, COL13A1, THSD4, BTBD10, PPDPF, TMEM230, CLN8, PRR9, DENND5A, ADD1, EMX2, INHBA, HTR1F, CDK5

Low expression (222):
BUD23 TRIM40 ZRANB2 SULT1C4 RAD21-AS1 LTB4R MTRR PNN WNT7A PNISR OLIG1 TRIM33 RBM27 TCF24 HEXD NRIP2 AMY2B TUBD1 TBC1D15 LSMEM1 RAD50 MALAT1 MAGEC3 RSRP1 ZNF75A
ESCO1 OPTC PAIP2 LUC7L3 PDXDC1 LVRN CCNL2 STOX1 PHYKPL ZNF37A EPRS1 DNAJB7 KCNA7 AGL PAQR6 AK9 LAT SRGAP3-AS2 TAF1 LOC100128653 HGD MAN1A2 TACR2 DEGS2 SLC35A1
MPHOSPH10 NCOA7 LY6G5B DTWD2 LOC100289230 TWIST2 SELENOF PHF3 CWC22 POC5 SMARCA5 SLC7A5 LINC03040 MRGPRG-AS1 SMIM20 HSD17B8 NIPBL OFD1 MAGIX ZNF384 GPBP1 RLF PPIE SUSD2 IFNB1
SF3B1 BDP1 EML6 RPS6KB1 DNALI1 NSUN5P1 GP6 LOC100131564 GRM8 POLR2J4 PARP12 CCDC17 LINC00685 EBLN2 TRDN AHSA2P PPWD1 TSHZ2 HGFAC C8A CDC14C SNX4 SYF2 SLC25A38 PLCXD3
LEFTY1 CAPN9 RDH8 LRRTM2 NME6 EIF3J TRPV1 SLIT3 ZNF843 HLA-DRB6 GNAT2 PNKD PRP4K QRICH2 HMGCS2 CYSTM1 RNPC3 LOC100652911 OMA1 CTSE SCAF11 CLINT1 LOC100505515 GPM6B THOC2
AIFM3 HSD17B4 OVGP1 RFX4 SCARNA17 MRPS21 EIF3E BLTP3A GSE1 SRSF11 UBXN10 HEYL NKTR TBXT ELF2 PHIP EIF2AK3 TAF11 TRMT11 NSG2 CEBPZ MKS1 VWF KLHDC3 SLC22A12
ZCCHC10 THBS4 RMDN1 ZNF770 ELOA2 ZNF638 NPBWR1 METAP2 NAE1 ITSN2 GCLC USP2 KHDC4 C6orf163 MGARP TMIGD2 LARP7 GIN1 LRP5 HECA CACNA1A TMEM42 LARP1B ZNF684 DNM1L
STK38 YIPF6 OR1J4 ZBTB35 KCTD20 ORC3 FASTKD3 C16orf89 MUCL1 USO1 CLK4 PRR29 CCNL1 CHD1 ULBP1 AKAP6 ZC3H14 LOC221122 IBTK LINC02880 ATOSA H4C2 STK38L ARL5B ALDOC
ACACB BAALC NSUN5 MKNK1 DHRS7C CSAD LOC100133461 RBBP6 CACNG2 HNRNPA2B1 HSP90AB1 SULT4A1 COLCA1 SRRM5 GLTPD2 DPYSL4 MBTD1 CNOT8 HNRNPU UBR2 LILRB1 ZNF692
